glycerophospholipid metabolic process
Saccharomyces cerevisiae S288C, Gene Ontology annotations

The chemical reactions and pathways involving glycerophospholipids, any derivative of glycerophosphate that contains at least one O-acyl, O-alkyl, or O-alkenyl group attached to the glycerol residue.

Identifier: GO:0006650
Synonyms: glycerophospholipid metabolism; phosphoglyceride metabolic process; phosphoglyceride metabolism
Parent terms: is a phospholipid metabolic process; is a glycerolipid metabolic process
Child terms with annotated genes: GPI anchor metabolic process (37); phosphatidylserine metabolic process (6); phosphatidylethanolamine metabolic process (12); CDP-diacylglycerol metabolic process (5); phosphatidylcholine metabolic process (17); phosphatidylglycerol metabolic process (12); phosphatidic acid metabolic process (13); glycerophospholipid biosynthetic process (87); glycerophospholipid catabolic process (9); phosphatidylinositol metabolic process (25); 1-phosphatidyl-1D-myo-inositol 3,5-bisphosphate metabolic process (5)
Aspect: biological process
Evidence codes: IDA direct assay; IEA electronic annotation; IGI genetic interaction; IMP mutant phenotype

Genes annotated directly (4):
- PLB1 (lysophospholipase): involved in, IMP PMID:8051052; IEA
- PLB2 (lysophospholipase): involved in, IDA PMID:10497163; IMP PMID:10497163; IEA
- PLB3 (lysophospholipase): involved in, IEA
- YPK1 (serine/threonine protein kinase YPK1): involved in, IGI with PLB1 PMID:25258318; IMP PMID:25258318

Further genes annotated to more specific terms (119):
- PIK1 (1-phosphatidylinositol 4-kinase)
- GPT2 (bifunctional glycerol-3-phosphate/glycerone-phosphate O-acyltransferase GPT2)
- EPT1 (bifunctional diacylglycerol cholinephosphotransferase/ethanolaminephosphotransferase)
- GUP2 (putative O-acyltransferase)
- KCS1 (inositol polyphosphate kinase KCS1)
- ECT1 (ethanolamine-phosphate cytidylyltransferase)
- PBN1 (Pbn1p)
- IPT1 (inositolphosphotransferase)
- PGC1 (phosphatidylglycerol phospholipase)
- YKR070W (uncharacterized protein)
- ALE2 (Ale2p)
- GPI11 (mannose-ethanolamine phosphotransferase GPI11)
- ATG18 (phosphoinositide binding protein ATG18)
- PEX30 (peroxisome biogenesis protein)
- SAC1 (phosphatidylinositol-3-phosphatase SAC1)
- GPD1 (glycerol-3-phosphate dehydrogenase (NAD(+)) GPD1)
- UPS2 (Ups2p)
- GPI10 (putative glycosylphosphatidylinositol-alpha 1,2 mannosyltransferase)
- TED1 (Ted1p)
- KAP95 (karyopherin beta)
- SEC14 (phosphatidylinositol/phosphatidylcholine transfer protein SEC14)
- LAS21 (mannose-ethanolamine phosphotransferase LAS21)
- UPS1 (Ups1p)
- GEP4 (phosphatidylglycerophosphatase)
- SMP3 (glycosylphosphatidylinositol-alpha 1,2 mannosyltransferase)
- GPI19 (phosphatidylinositol N-acetylglucosaminyltransferase GPI19)
- ATG38 (Atg38p)
- GPI17 (GPI-anchor transamidase GPI17)
- ARV1 (sterol homeostasis protein ARV1)
- ECM18 (alpha/beta hydrolase family protein)
- PIS1 (CDP-diacylglycerol--inositol 3-phosphatidyltransferase)
- PCT1 (choline-phosphate cytidylyltransferase)
- MUM3 (Mum3p)
- OPI3 (bifunctional phosphatidyl-N-methylethanolamine N-methyltransferase/phosphatidyl-N-dimethylethanolamine N-methyltransferase)
- PGA1 (Pga1p)
- SAH1 (adenosylhomocysteinase)
- INP54 (phosphoinositide 5-phosphatase INP54)
- EKI1 (bifunctional choline kinase/ethanolamine kinase EKI1)
- SUR1 (mannosylinositol phosphorylceramide synthase catalytic subunit SUR1)
- CKI1 (bifunctional choline kinase/ethanolamine kinase CKI1)
- VPS34 (phosphatidylinositol 3-kinase VPS34)
- GWT1 (glucosaminyl-phosphotidylinositol O-acyltransferase)
- VAC14 (Vac14p)
- FAB1 (1-phosphatidylinositol-3-phosphate 5-kinase)
- GPI8 (GPI-anchor transamidase)
- SLC1 (1-acylglycerol-3-phosphate O-acyltransferase SLC1)
- GPI12 (N-acetylglucosaminylphosphatidylinositol deacetylase)
- AFT1 (DNA-binding transcription factor AFT1)
- GPI1 (phosphatidylinositol N-acetylglucosaminyltransferase)
- CWH43 (Cwh43p)
- GPI13 (mannose-ethanolamine phosphotransferase GPI13)
- DPM1 (dolichyl-phosphate beta-D-mannosyltransferase)
- SFH5 (Sfh5p)
- AUR1 (inositol phosphorylceramide synthase)
- GPI18 (GPI-anchor transamidase GPI18)
- GPI2 (phosphatidylinositol N-acetylglucosaminyltransferase)
- TAM41 (putative phosphatidate cytidylyltransferase)
- GAB1 (GPI-anchor transamidase subunit GAB1)
- GPC1 (glycerophosphocholine acyltransferase)
- INP53 (phosphatidylinositol-3-/phosphoinositide 5-phosphatase INP53)
- YMR1 (phosphatidylinositol-3-phosphatase YMR1)
- CSF1 (Csf1p)
- GDE1 (glycerophosphocholine phosphodiesterase)
- INP52 (phosphatidylinositol-3-/phosphoinositide 5-phosphatase INP52)
- LSB6 (1-phosphatidylinositol 4-kinase LSB6)
- FIG4 (phosphatidylinositol-3,5-bisphosphate 5-phosphatase)
- PSD2 (phosphatidylserine decarboxylase 2)
- ERI1 (Eri1p)
- AYR1 (acylglycerone-phosphate reductase)
- MCD4 (mannose-ethanolamine phosphotransferase MCD4)
- MSS4 (1-phosphatidylinositol-4-phosphate 5-kinase)
- CHO2 (phosphatidylethanolamine N-methyltransferase)
- GAA1 (GPI-anchor transamidase subunit GAA1)
- DDL1 (putative carboxylic ester hydrolase)
- SPT14 (phosphatidylinositol N-acetylglucosaminyltransferase SPT14)
- INP51 (phosphoinositide 5-phosphatase INP51)
- PSD1 (phosphatidylserine decarboxylase 1)
- GPI16 (GPI-anchor transamidase subunit GPI16)
- VAC7 (Vac7p)
- SPO14 (phospholipase D)
- PDR17 (phosphatidylinositol transporter)
- CMD1 (calmodulin)
- CHO1 (CDP-diacylglycerol-serine O-phosphatidyltransferase)
- NTE1 (lysophospholipase)
- PER1 (Per1p)
- INM1 (inositol monophosphate 1-phosphatase INM1)
- FMP30 (N-acetylphosphatidylethanolamine-hydrolyzing phospholipase D)
- CSG2 (mannosylinositol phosphorylceramide synthase regulatory subunit)
- STT4 (1-phosphatidylinositol 4-kinase STT4)
- ARG82 (inositol polyphosphate multikinase)
- MLG1 (putative acyltransferase)
- CLD1 (carboxylic ester hydrolase)
- VPS38 (Vps38p)
- CDS1 (phosphatidate cytidylyltransferase)
- SPO1 (putative carboxylic ester hydrolase)
- CPT1 (diacylglycerol cholinephosphotransferase)
- GPI15 (phosphatidylinositol N-acetylglucosaminyltransferase GPI15)
- ICT1 (lysophosphatidic acid acyltransferase ICT1)
- GPD2 (glycerol-3-phosphate dehydrogenase (NAD(+)) GPD2)
- GUP1 (O-acyltransferase)
- ALE1 (lysophospholipid acyltransferase)
- TAZ1 (lysophosphatidylcholine acyltransferase)
- VPS30 (beclin 1)
- DGK1 (diacylglycerol kinase)
- INM2 (inositol monophosphate 1-phosphatase INM2)
- ATG15 (triglyceride lipase ATG15)
- CRD1 (cardiolipin synthase)
- PGS1 (CDP-diacylglycerol--glycerol-3-phosphate 3-phosphatidyltransferase)
- SCT1 (bifunctional glycerol-3-phosphate/glycerone-phosphate O-acyltransferase SCT1)
- MET22 (3'(2'),5'-bisphosphate nucleotidase)
- CST26 (putative acyltransferase)
- GPI14 (glycosylphosphatidylinositol-alpha 1,4 mannosyltransferase I)
- CSR1 (Csr1p)
- ATG14 (Atg14p)
- BST1 (Bst1p)
- CSH1 (mannosylinositol phosphorylceramide synthase catalytic subunit CSH1)
- AFT2 (Aft2p)
- VPS15 (ubiquitin-binding serine/threonine protein kinase VPS15)
- CDC1 (putative lipid phosphatase CDC1)
